PMC6721560 F4
Homo sapiens, Enrichr library PFOCR Pathways 2023

Study: PMC6721560
Set type: genes read from a pathway figure of a published paper
Resource: https://pfocr.wikipathways.org/

Genes (12):
ATG13, DEPTOR, GSK3B, MLST8, MTOR, PDK1, PTEN, RHEB, RICTOR, SESN3, TSC1, TSC2
